Organism: Macaca mulatta
Source: Gene Ontology annotations
Aspect: molecular function
Evidence codes: IEA electronic annotation

Genes annotated directly (1):
- ALG12 (ALG12 alpha-1,6-mannosyltransferase): enables, IEA

GO term: dol-P-Man:Man(7)GlcNAc(2)-PP-Dol alpha-1,6-mannosyltransferase activity
Catalysis of the reaction: an alpha-D-Man-(1->2)-alpha-D-Man-(1->2)-alpha-D-Man-(1->3)-[alpha-D-Man-(1->2)-alpha-D-Man-(1->3)-alpha-D-Man-(1->6)]-beta-D-Man-(1->4)-beta-D-GlcNAc-(1->4)-alpha-D-GlcNAc-diphospho-di-trans,poly-cis-dolichol + a di-trans,poly-cis-dolichyl beta-D-mannosyl phosphate = an alpha-D-Man-(1->2)-alpha-D-Man-(1->2)-alpha-D-Man-(1->3)-[alpha-D-Man-(1->2)-alpha-D-Man-(1->3)-[alpha-D-Man-(1->6)]-alpha-D-Man-(1->6)]-beta-D-Man-(1->4)-beta-D-GlcNAc-(1->4)-alpha-D-GlcNAc-diphospho-di-trans,poly-cis-dolichol + a di-trans,poly-cis-dolichyl phosphate + H+.
Identifier: GO:0052917
Synonyms: dolichyl-P-mannose:Man(7)GlcNAc(2)-PP-dolichyl mannosyltransferase activity; dolichyl-pyrophosphate Man7GlcNAc2 alpha-1,6-mannosyltransferase activity
Parent terms: is a alpha-1,6-mannosyltransferase activity; is a GlcNAc(2)-PP-Dol mannosyltransferase activity
